Organism: Mus musculus
Source: Gene Ontology annotations
Aspect: biological process
Further genes annotated only to more specific terms: 325
Evidence codes: IEA electronic annotation; IMP mutant phenotype

Genes annotated directly (6):
- Fgfr2 (fibroblast growth factor receptor 2): acts upstream of or within, IMP (results in morphogenesis of genital tubercle of male) PMID:15843416 | involved in, IEA
- Foxe1 (forkhead box E1): acts upstream of or within, IMP PMID:9697704
- Hoxc4 (homeobox C4): acts upstream of or within, IMP PMID:8660891 | involved in, IEA
- Neurod1 (neurogenic differentiation 1): involved in, IMP PMID:9308961
- Rbp4 (retinol binding protein 4, plasma): involved in, IMP PMID:15994349
- Smarca4 (SWI/SNF related, matrix associated, actin dependent regulator of chromatin, subfamily a, member 4): acts upstream of or within, IMP PMID:16287714

Genes annotated directly: involved in, IEA (13):
Pax2 Nog Kdm2b Hoxd4 Kdm2a Pax8 Hoxb4 Gli1 Gli2 Nipbl Pax5 Hoxa4 Gli3

GO term: embryonic organ morphogenesis
Morphogenesis, during the embryonic phase, of a tissue or tissues that work together to perform a specific function or functions. Morphogenesis is the process in which anatomical structures are generated and organized. Organs are commonly observed as visibly distinct structures, but may also exist as loosely associated clusters of cells that work together to perform a specific function or functions.
Identifier: GO:0048562
Parent terms: is a animal organ morphogenesis; is a embryonic morphogenesis; part of embryonic organ development
Child terms with annotated genes: embryonic heart tube morphogenesis (71); embryonic genitalia morphogenesis (4); ear morphogenesis (154); embryonic eye morphogenesis (37); embryonic digestive tract morphogenesis (21); notochord morphogenesis (13); embryonic skeletal system morphogenesis (107); otic vesicle morphogenesis (10)
